Transcription factor: ZNF451 (zinc finger protein 451)
Species: Homo sapiens
Database: ChEA3 tissue library, other lower GI
Content: genes co-expressed with the factor in samples of this tissue

Co-expressed genes (300):
RIF1 BRWD1 TET2 RP11-536C10.3 MGA ZBTB37 SMAD2 AC092881.1 RALGAPA1 PCM1 CPLANE1 RICTOR TAS2R64P ZBED6 PHF20L1 ARID2 MLH3 RO60 TAS2R30 UBR3 ZNF638 ATAD2B ATM PTPN4 RLIM
ZNF280D TOGARAM1 ERCC6L2 ZNF644 PPIP5K2 TAS2R15P DYNC2H1 ZNF148 ZNF484 SMCHD1 USP37 ZC3H11D ZNF292 CLN5 TRIP11 CHD1 USP34 ATF7IP BLTP1 MED13 MON2 UBR1 PRDM5 SHPRH FER
NPAT PIK3C3 HECTD1 RC3H1 ZNF678 FBXL4 PIAS2 HACE1 PUS7L SNX13 RTTN KIAA0825 AQR DMXL1 JMJD1C ICE2 UGGT2 RNF169 NF1 MKLN1 PHIP TPR N4BP2 LRP6 ZMYM2
CLASP2 ZNF207 PHF3 ASH1L ALMS1 DICER1 PHC3 STAG1 DDHD1 SETX ZNF780A ZZZ3 ATR AC000367.1 ZNF594 ZNF37A AC073052.1 RAPGEF6 ERCC6 RANBP2 RAD51B NIPBL ZNF81 MYO9A TAS2R31
TBL1XR1 USP15 TRPM7 RP11-749H20.3 ZNF124 MMS22L NCBP1 KLHL11 CYB5R4 CRYBG3 EVI5 WAPL MAB21L3 MATR3 GDAP2 ZNF480 UNC80 SRD5A1 NHLRC2 ZNF254 LIN7C CLOCK BIRC6 OTULIN ZNF91
TAS2R19 DCP2 PTBP2 SP3 XPO4 REL TRAPPC3L SMG1P3 MIB1 ZNF407 BMPR1A RLF INTS6 TAS2R50 PDS5A MBD5 KYNU ZNF121 NAA25 ZYG11B CPSF2 RPAP2 ARHGAP5 BPTF CCDC169
UBR5 SENP6 LCLAT1 HBS1L USP45 ZNF460 DDX18P1 LNPEP MCM9 TAS2R46 ANGEL2 AL023806.1 BRD10 CEP192 SPG11 RAB3GAP2 CHML SFT2D2 MPHOSPH9 SCAF11 TASOR2 TECRL TRIM33 DST ITPR2
DOP1A SCAF8 UBE3A ACAP2 ZNF782 NOPCHAP1 MRPS30 SBNO1 DENND4A ARFGEF1 AHCTF1 XRCC2 DENND4C MYCBP2 TPP2 VPS8 SMG1 TPH2 AGO3 PCNX4 RP11-453N18.1 DELEC1 KCNV1 ZSCAN30 KNTC1
ZNF780B ATP7A FANCM ARL5A NRIP1 RELCH WFDC11 ZNF518B SP4 MDN1 IPO11 ZFX DIS3 ZDHHC21 CAND1 RP11-1264N5.1 POU2F1 PIK3C2A HTRA4 AC023271.1 LTN1 WDR7 FGF13 RP11-274J7.3 DYRK1A
ZDHHC15 RP11-631M21.7 POLA1 TRIP12 ATRX PLEKHA3 CFAP69 MAP3K1 ICE1 RP11-157K17.5 DZIP3 GNAI3 QSER1 THADA ASB4 DOCK7 MRPL42 MTAP MSH6 VCPIP1 BBS9 FNIP1 PGBD2 RGPD6 UTRN
ZNF800 ARMC8 ZNF736 ZNF776 SETD2 TEX35 ZNF441 RP11-484L7.2 RNF138P1 RP11-631M6.3 BAZ2B ASCC3 FGD6 OSTCP8 GADL1 USP33 TET1 ZC3H14 ASB3 EPC2 FRK OR11A1 ZNF141 HERC4 PSMD10P1
SPRED1 MALT1 ZBTB44 B4GALNT2 CCNH SHOC1 REST RP11-277I20.2 ZNF264 NUP155 MAPK6P3 N4BP2L2 AKAP11 MAN1A2 MARCHF7 SMAD4 PDHA1P1 SKIC3 TPRXL GGNBP1 RP11-231N9.1 ARIH1 CCDC88A TIGD1 ZNF43
